Organism: Homo sapiens
Source: ChEA3 tissue library, osteoblast
Content: genes co-expressed with the factor in samples of this tissue

Co-expressed genes (300):
ATM BRWD1 SPG11 TOGARAM1 ZNF638 DMXL1 KMT2C SNX13 DENND4C CPLANE1 FBXL4 BLTP1 VPS13D UBN2 HECTD1 INO80D ZBTB37 RAB11FIP1P1 WDFY3 USP34 SETX ZNF808 MLH3 ZC3H11A MKLN1
KIF27 SHPRH VPS50 ZYG11B UBR2 ZNF708 ACAP2 ATG2B ZNF836 PIKFYVE FRS2 DDHD1 ANKIB1 TRPM7 SMG1 RALGAPA1 ZNF91 ANKRD36 ARHGAP12 DST CEP350 RESF1 HMBOX1 TTC34 KCTD18
KANSL1L PTEN BRD10 DNAJC13 HIPK3 ZNF570 TNKS WASHC4 KRIT1 JMY PFN1P2 SCYL3 CDK13 MYO9A RB1CC1 PHC3 TRIM13 FMO5 ZBTB41 ZNF573 ZNF417 HERC1 XRN1 ZBED6 ZNF148
BIRC6 RBMS3 RIMKLBP2 VPS13C FBXO25 SLC30A7 CHD9 ZZZ3 HAPSTR1 NCOA2 ZBTB20 PARGP1 ARIH1 ZNF75D TCP11L2 SKIC3 N4BP2L2 VPS13B GPATCH2L BRAF ATL3 AGO4 JMJD1C ZSCAN20 TULP4
LRIG2 NBAS MED13 MON2 ZNF623 UBR5 TRAPPC8 DMXL2 ZFYVE9 RP11-484L7.2 GCSAML TDRD3 TBL1XR1 ASH1L ZMYM2 ATF2 ANGEL2 UBE4A TMEM106B ZSCAN23 MPDZ LRBA DOP1A ZBTB1 MIB1
ECPAS BICC1 APPBP2 INVS ANKRD36C PTPN4 ZNF236 POFUT3 ZNF737 STXBP5 ZNF652 ANKRD36B USP24 TECRL DYRK1A TBC1D5 EPS15 ZNF221 N4BP2 RUFY3 CLIP4 KIDINS220 ELK4 ZXDB TTBK2
KDM5A PLEKHM3 VPS8 ADGB NOTCH2 RBM12B MYCBP2 CEP85L ZNF780A UTRN CREBRF ERCC6L2 LCA5 AC000367.1 DENND4A LNPEP DSE DENND1B TTC3 ANKRD26 BTBD8 SBF2 SMAD4 MBD5 HEATR5B
BAZ2B LRRC37A16P WDR7 TRPS1 ATAD2B DNAH1 TASOR ANKRD10 PCNX4 MGA IRF2BP2 VCPIP1 EFCAB13 EFCAB6 MACF1 RP11-274B21.1 PIAS2 ESR1 USP45 ZNF510 ARFGEF1 GPC6 LRRC37A2 EPC1 ANKRD44
ZNF436 MIER1 POLI PGBD2 PPP3CA TRAPPC11 USP9X RP11-317B17.4 FAM151B ITSN2 ZNF234 ZNF292 SLFN5 AKAP9 KIAA0825 RANBP2 TIGD1 GDAP2 DSEL FER PRDM5 ZFP30 BMPR1A ZNF264 RC3H1
SNX14 DCDC2B OSBPL8 GGNBP1 ZNF624 ATMIN CHIC1 SYNE1 AC092881.1 S100PBP FBXW7 ZNF529 PCNX1 CEP162 ARHGEF12 CSNK1A1 DYNC2H1 ZNF772 INSR SOX4 ZBTB44 ZSCAN31 TBC1D12 ESYT2 FAT1
ZNF805 MINDY4 ZNF33A EXOC4 MAP3K2 HSPD1P11 RO60 TTN ABCA7 CMTR2 VWA8 SH3GL1P1 BMS1P2 SZT2 CARF TBCK ZXDA HELZ ZNF615 ATG14 CASD1 HSPE1P26 LRRC37B ANKRD12 CD160
HECA ZNF782 KLHL24 RNF169 SHOC1 CCDC171 RAP2A PALS2 ZNF717 ZNF776 TAOK1 BBS9 RP11-1023L17.1 STT3B MAF KANSL1 USF3 PYGO1 SLC4A7 AP000769.1 CCDC144BP CATSPERT SLC39A9 SNRK FRRS1

Transcription factor: ZNF780B (zinc finger protein 780B)
